GO term: phosphodiesterase decapping endonuclease activity
Species: Gallus gallus
Database: Gene Ontology annotations
Description: Catalysis of the removal of the cap from an unmethylated 5'-end capped RNA resulting in the release of the entire cap structure (GpppN) and a 5' monophosphorylated RNA.
Identifier: GO:1990174
Parent terms: is a RNA endonuclease activity producing 5'-phosphomonoesters, hydrolytic mechanism
Aspect: molecular function
Evidence codes: IBA biological aspect of ancestor; IEA electronic annotation

Genes annotated directly (1):
- NUDT12 (nudix hydrolase 12): enables, IEA

Shown not to apply (1):
- NUDT16L1 (nudix hydrolase 16 like 1): enables, IBA
